# Leukemia_Stam09_100genes

Organism: Homo sapiens
Source: GeneSigDB
Tissue: Leukemia
Study organism: Human
Platform: affy_U133Plus2
Source paper: PMID 20032505, TableS51

Table S5. Probe set IDs and descriptions  gene names  log-fold changes  and p-values corresponding to Fig. 2

Genes (76):
- TMT1A (thiol methyltransferase 1A)
- ITM2B (integral membrane protein 2B)
- S100A10 (S100 calcium binding protein A10)
- LAMP5 (lysosome associated membrane protein 5)
- NFAT5 (nuclear factor of activated T cells 5)
- DELE1 (DAP3 binding cell death enhancer 1)
- NYX (nyctalopin)
- PLPP1 (phospholipid phosphatase 1)
- MIS18BP1 (MIS18 binding protein 1)
- MT1F (metallothionein 1F)
- RAB2A (RAB2A, member RAS oncogene family)
- MME (membrane metalloendopeptidase)
- CTSC (cathepsin C)
- STK32B (serine/threonine kinase 32B)
- TOR2A (torsin family 2 member A)
- TUSC1 (tumor suppressor candidate 1)
- SHANK3 (SH3 and multiple ankyrin repeat domains 3)
- AC012379.1
- ARID1A (AT-rich interaction domain 1A)
- COX7A2 (cytochrome c oxidase subunit 7A2)
- SMIM20 (small integral membrane protein 20)
- MYO5C (myosin VC)
- CTD-2514K5.2
- FAM78A (family with sequence similarity 78 member A)
- AC106722.1
- SRP19 (signal recognition particle 19)
- PDE4B (phosphodiesterase 4B)
- BRK1 (BRICK1 subunit of SCAR/WAVE actin nucleating complex)
- KCNK12 (potassium two pore domain channel subfamily K member 12)
- SPTBN1 (spectrin beta, non-erythrocytic 1)
- ZNF667 (zinc finger protein 667)
- CLPTM1L (CLPTM1 like)
- S100A4 (S100 calcium binding protein A4)
- SRD5A1 (steroid 5 alpha-reductase 1)
- CDK11A (cyclin dependent kinase 11A)
- CALN1 (calneuron 1)
- AC004696.1
- SEMA6A (semaphorin 6A)
- CHD7 (chromodomain helicase DNA binding protein 7)
- PLEKHG4B (pleckstrin homology and RhoGEF domain containing G4B)
- ZNF827 (zinc finger protein 827)
- RASD1 (ras related dexamethasone induced 1)
- LGALS1 (galectin 1)
- TMCO1 (transmembrane and coiled-coil domains 1)
- ZNF91 (zinc finger protein 91)
- EFNA1 (ephrin A1)
- SAMHD1 (SAM and HD domain containing deoxynucleoside triphosphate triphosphohydrolase 1)
- COX7A2P2 (cytochrome c oxidase subunit 7A2 pseudogene 2)
- MVK (mevalonate kinase)
- SCP2 (sterol carrier protein 2)
- NDUFC2 (NADH:ubiquinone oxidoreductase subunit C2)
- IGFBP7 (insulin like growth factor binding protein 7)
- RP11-432J24.3
- AKAP12 (A-kinase anchoring protein 12)
- FHIT (fragile histidine triad diadenosine triphosphatase)
- SNRPE (small nuclear ribonucleoprotein polypeptide E)
- ANGPT2 (angiopoietin 2)
- YES1 (YES proto-oncogene 1, Src family tyrosine kinase)
- GFOD1 (Gfo/Idh/MocA-like oxidoreductase domain containing 1)
- DAGLB (diacylglycerol lipase beta)
- EMB (embigin)
- APOL2 (apolipoprotein L2)
- HAAO (3-hydroxyanthranilate 3,4-dioxygenase)
- ARPC3 (actin related protein 2/3 complex subunit 3)
- SMIM7 (small integral membrane protein 7)
- POU4F1 (POU class 4 homeobox 1)
- MRPL33 (mitochondrial ribosomal protein L33)
- MBNL1 (muscleblind like splicing regulator 1)
- MEIS1 (Meis homeobox 1)
- TXNDC12 (thioredoxin domain containing 12)
- COMMD8 (COMM domain containing 8)
- PRKCZ (protein kinase C zeta)
- C16orf54 (chromosome 16 open reading frame 54)
- GHITM (growth hormone inducible transmembrane protein)
- NAV1 (neuron navigator 1)
- UBL3 (ubiquitin like 3)
